Phenotype: decreased histone exchange during G0 {EXACT="decreased histone exchange during G0"}
Species: Schizosaccharomyces pombe
Database: PomBase single-locus phenotype annotations
Description: A cellular process phenotype in which histone exchange is abnormal during G0 phase. Histone exchange is replacement, within chromatin, of resident histones or histone subunits with alternative, sometimes variant, histones or subunits.
Identifier: FYPO:0007473
Synonyms: decreased histone exchange during G0 during cell quiescence; decreased histone exchange during G0 during quiescence
Parent terms: is a abnormal histone exchange

Genes whose perturbation gives this phenotype (1):
- leo1 (RNA polymerase II-associated Paf1 complex protein Leo1): leo1delta (deletion, Chromatin immunoprecipitation experiment) PMID:31315658
